microRNA set: Insulinoma
Species: Homo sapiens
Database: miEAA, miRWalk Diseases mature

microRNAs (2):
- hsa-miR-143-3p
- hsa-miR-21-5p
